Organism: Homo sapiens
Source: Enrichr library PFOCR Pathways 2023
Set type: genes read from a pathway figure of a published paper
Resource: https://pfocr.wikipathways.org/

Genes (9):
EGFR, MCL1, MET, CDH1, BCL2, SOX9, FSCN1, SAMD3, BCL2L2

Gene set: PMC5542379 F1
Study: PMC5542379
